Organism: Candidozyma auris
Source: Gene Ontology annotations
Aspect: molecular function
Evidence codes: IEA electronic annotation

Genes annotated directly (3):
- CJI97_001973: enables, IEA
- CJI97_004007: enables, IEA
- B9J08_004016: enables, IEA

GO term: asparagine synthase (glutamine-hydrolyzing) activity
Catalysis of the reaction: ATP + L-aspartate + L-glutamine = AMP + diphosphate + L-asparagine + L-glutamate.
Identifier: GO:0004066
Parent terms: is a carbon-nitrogen ligase activity, with glutamine as amido-N-donor
